Disease: pneumocystosis
Species: Xenopus tropicalis
Database: Alliance of Genome Resources disease annotations
Description: An opportunistic mycosis that is located in lungs, but can also occur in eyes, ears, skin, thyroid, pituitary, palate, parathyroid, esophagus, pleura, heart, liver, spleen, small intestine, adrenals, kidneys, bone marrow, and lymph nodes, has material basis in Pneumocystis jirovecii that effects interstitial and alveolar tissues and has symptom nonproductive cough, has symptom shortness of breath, and has symptom fever.
Identifier: DOID:11339
Synonyms: Pneumocystis carinii Pneumonia; Pneumocystis jirovecii pneumonia; Pneumocystis pneumonia; Pneumocystis Pneumonias; Pneumocystoses; Pneumocystosis pneumonia
Parent terms: is a opportunistic mycosis; is a pneumonia; is a Fungal Lung Diseases; is a Pneumocystis Infections
Evidence codes: IEA electronic annotation

Associated genes (12):
- azin1 (antizyme inhibitor 1): marker via orthology, IEA based on Azin1 (Rno)
- c3 (complement C3): marker via orthology, IEA based on C3 (Rno)
- LOC100491968 (complement C3): marker via orthology, IEA based on C3 (Rno)
- LOC100492134 (complement C3): marker via orthology, IEA based on C3 (Rno)
- LOC100492966 (A.superbus venom factor 1): marker via orthology, IEA based on C3 (Rno)
- LOC100497762 (complement C3): marker via orthology, IEA based on C3 (Rno)
- LOC100497914 (complement C3): marker via orthology, IEA based on C3 (Rno)
- LOC101734099 (complement C3): marker via orthology, IEA based on C3 (Rno)
- LOC108646250 (complement C3): marker via orthology, IEA based on C3 (Rno)
- mhc2-dab (major histocompatibility complex, class II, DA beta): marker via orthology, IEA based on RT1-Bb (Rno)
- muc1 (mucin 1, cell surface associated): marker via orthology, IEA based on MUC1 (Hsa)
- nos2 (nitric oxide synthase 2): marker via orthology, IEA based on Nos2 (Rno)
